Organism: Homo sapiens
Source: Alliance of Genome Resources disease annotations
Evidence codes: IAGP association of genotype and phenotype

Associated genes (1):
- CSF1R (colony stimulating factor 1 receptor): implicated, IAGP

Disease: adult-onset leukoencephalopathy with axonal spheroids and pigmented glia
A leukodystrophy that is characterized by progressive dementia, apraxia, apathy, impaired balance, parkinsonism, spasticity and epilepsy and has material basis in heterozygous mutation in the CSF1R gene on chromosome 5q32.
Identifier: DOID:0080523
Synonyms: adult-onset leukodystrophy with neuroaxonal spheroids; ALSP; autosomal dominant leukoencephalopathy with neuroaxonal spheroids; familial dementia, Neumann type; familial progressive subcortical gliosis; GLIOSIS, FAMILIAL PROGRESSIVE SUBCORTICAL
Parent terms: is a autosomal dominant disease; is a leukodystrophy; is a Leukoencephalopathies
